# cerebral cortex development

Organism: Sus scrofa
Source: Gene Ontology annotations
Aspect: biological process
Evidence codes: IBA biological aspect of ancestor; IEA electronic annotation; ISS sequence or structural similarity

The progression of the cerebral cortex over time from its initial formation until its mature state. The cerebral cortex is the outer layered region of the telencephalon.

Genes annotated directly (3):
- AKIRIN2 (akirin 2): involved in, ISS
- BTBD3 (BTB domain containing 3): involved in, IBA
- WDR62 (WD repeat domain 62): involved in, IEA; ISS

Genes annotated directly: involved in, IEA (17):
- BLOC1S2 (biogenesis of lysosomal organelles complex 1 subunit 2)
- CCDC85C (coiled-coil domain containing 85C)
- FAT4 (FAT atypical cadherin 4)
- KIF14 (kinesin family member 14)
- KIF26A (kinesin family member 26A)
- MCPH1 (microcephalin 1)
- MDK (midkine)
- NARS1 (asparaginyl-tRNA synthetase 1)
- NCAPG2 (non-SMC condensin II complex subunit G2)
- NTRK2 (neurotrophic receptor tyrosine kinase 2)
- PAFAH1B1 (platelet activating factor acetylhydrolase 1b regulatory subunit 1)
- PALS1 (protein associated with LIN7 1, MAGUK p55 family member)
- SMC2 (structural maintenance of chromosomes 2)
- SMC4 (structural maintenance of chromosomes 4)
- TBR1 (T-box brain transcription factor 1)
- TRAPPC9 (trafficking protein particle complex subunit 9)
- TUBB2B (tubulin, beta 2B class IIb)

Further genes annotated to more specific terms (11):
CDK5R1 DAB2IP DISC1 LAMB1 RHOA ROBO1 RTN4 SLIT2 SRGAP2 SUN1 ZMIZ1

Identifier: GO:0021987
Parent terms: is a animal gross anatomical part developmental process; part of pallium development
Child terms with annotated genes: cerebral cortex cell migration (11)
